# positive regulation of CAMKK-AMPK signaling cascade

Organism: Homo sapiens
Source: Gene Ontology annotations
Aspect: biological process
Evidence codes: IEA electronic annotation; IMP mutant phenotype; ISS sequence or structural similarity

Any process that activates or increases the frequency, rate or extent of CAMKK-AMPK signaling cascade.

Genes annotated directly (3):
- HTT (huntingtin): involved in, IMP (has input PRKAA1; occurs in striatum) PMID:21768291
- PCP4 (Purkinje cell protein 4): involved in, IMP PMID:21491429
- TREM2 (triggering receptor expressed on myeloid cells 2): involved in, ISS (occurs in microglial cell); IEA

Identifier: GO:1905291
Synonyms: up regulation of CAMKK-AMPK signaling cascade; up-regulation of CAMKK-AMPK signaling cascade; upregulation of CAMKK-AMPK signaling cascade
Parent terms: is a positive regulation of calcium-mediated signaling; is a regulation of CAMKK-AMPK signaling cascade
Regulates: positively regulates CAMKK-AMPK signaling cascade
